Gene set: Claw
Species: Homo sapiens
Database: Enrichr library Jensen TISSUES
Set type: genes or proteins expressed in a tissue or cell type
Resource: http://tissues.jensenlab.org/

Genes (16):
GDAP1 CAB39L CAPN6 SUPT4H1 C6orf58 LGI4 TP63 TTN UBE2NL ADAM22 MRS2 KRT81 ENPP4 DEF6 MTMR2 CHD1L
